Gene list: PMC4524680-pone.0133751.s016.xlsx-SRF Binding Site Matching with-S7 Table A List Of SRF-regulated Proteins Identified In The Jejunal Smooth Muscle From SMC-specific Srf Knock Mice SRF
Species: Homo sapiens
Database: Enrichr library Rummagene transcription factors
Study: PMC4524680
Set type: gene sets mined from supplementary tables of open-access papers
Resource: https://rummagene.com/

Genes (33):
- ACO2 (aconitase 2)
- ACTA2 (actin alpha 2, smooth muscle)
- ACTN1 (actinin alpha 1)
- ACTN4 (actinin alpha 4)
- ANXA6 (annexin A6)
- BSG (basigin (Ok blood group))
- CKM (creatine kinase, M-type)
- CNN1 (calponin 1)
- CNN2 (calponin 2)
- CSRP1 (cysteine and glycine rich protein 1)
- DES (desmin)
- DMPK (DM1 protein kinase)
- DSTN (destrin, actin depolymerizing factor)
- EML1 (EMAP like 1)
- FLNA (filamin A)
- GAPDH (glyceraldehyde-3-phosphate dehydrogenase)
- HACD1 (3-hydroxyacyl-CoA dehydratase 1)
- JPH2 (junctophilin 2)
- MYL6 (myosin light chain 6)
- MYL9 (myosin light chain 9)
- PARVA (parvin alpha)
- PRKACB (protein kinase cAMP-activated catalytic subunit beta)
- SMTN (smoothelin)
- SORBS1 (sorbin and SH3 domain containing 1)
- SVIL (supervillin)
- SYNPO2 (synaptopodin 2)
- TAGLN (transgelin)
- TGFB1I1 (transforming growth factor beta 1 induced transcript 1)
- TLN1 (talin 1)
- TNS1 (tensin 1)
- TPM1 (tropomyosin 1)
- TPM2 (tropomyosin 2)
- YWHAZ (tyrosine 3-monooxygenase/tryptophan 5-monooxygenase activation protein zeta)
